GO term: melanosome
Species: Danio rerio
Database: Gene Ontology annotations
Description: A tissue-specific, membrane-bounded cytoplasmic organelle within which melanin pigments are synthesized and stored. Melanosomes are synthesized in melanocyte cells.
Identifier: GO:0042470
Parent terms: is a pigment granule
Child terms with annotated genes: melanosome membrane (7)
Aspect: cellular component
Evidence codes: IBA biological aspect of ancestor; IEA electronic annotation; ISS sequence or structural similarity

Genes annotated directly (1):
- tyr (tyrosinase): is active in, IBA | located in, IEA

Genes annotated directly: located in, ISS; IEA (4):
sec22bb, calub, sec22ba, calua

Genes annotated directly: located in, IEA (13):
- itgb1a (integrin subunit beta 1a)
- pdia3 (protein disulfide isomerase family A, member 3)
- rab35a (RAB35, member RAS oncogene family a)
- si:dkey-16l2.16 (si:dkey-16l2.16)
- scinlb (scinderin like b)
- capga (capping actin protein, gelsolin like a)
- atp6v0a1b (ATPase H+ transporting V0 subunit a1b)
- zgc:91968 (zgc:91968)
- capgb (capping actin protein, gelsolin like b)
- mlana (melan-A)
- scin (scinderin)
- dnajc5ab (DnaJ heat shock protein family (Hsp40) member C5ab)
- pdia8 (protein disulfide isomerase family A, member 8)

Further genes annotated to more specific terms (5):
abcb6a, abcb6b, dtnbp1a, gpr143, tyrp1a
